Gene list: MP:0000373 belly spot
Species: Mus musculus
Database: Enrichr library MGI Mammalian Phenotype 2017
Set type: genes associated with a phenotype

Genes (33):
Pcbd1, Rpl38, Dock7, Adamts20, Gli3, Cop1, Mysm1, Pfas, Kit, Tyr, Ednrb, Eif3c, Gpr161, Mcoln3, Sox10, Pxdn, Kitl, Lmx1a, Plxnb2, Zic2, Ruvbl2, Rps7, Mitf, Pax6, Gpc3,
Sema4c, Ets1, Myo10, Rpl24, Magoh, Rack1, Ptch1, Gtf2ird1
